Compounds and their targets, DGIdb
Organism: Homo sapiens

DEOXYSAPPANONE B TRIMETHYL ETHER: CYP3A4 (DTC)
FLOPROPIONE: CYP3A4 (DTC)
ISOKOBUSONE: CYP3A4 (DTC)
ISOBERGAPTENE: CYP3A4 (DTC)
7-OXOCALLITRISIC ACID, METHYL ESTER: CYP3A4 (DTC)
CLOPERASTINE HYDROCLORIDE: CYP3A4 (DTC)
SERICETIN DIACETATE: CYP3A4 (DTC)
BIPHENYL-4-AMINE: CYP3A4 (DTC)
24-OXOCYCLOARTANOL: CYP3A4 (DTC)
PIPERIDOLATE HYDROCHLORIDE: CYP3A4 (DTC)
4,2',4',6'-TETRAHYDROXYCHALCONE: CYP3A4 (DTC)
(+/-)-PENTAACETYLCATECHIN: CYP3A4 (DTC)
EUGENYL BENZOAT: CYP3A4 (DTC)
CARMOFUR: CYP3A4 (DTC)
ISOPIMPINELLIN: CYP3A4 (DTC)
CLEBOPRIDE MALEATE: CYP3A4 (DTC)
ORSELLINIC ACID, ETHYL ESTER: CYP3A4 (DTC)
4'-HYDROXY-FLAVANONE: CYP3A4 (DTC)
TOXAPHENE: CYP3A4 (DTC)
GSK369796: CYP3A4 (DTC)
AMODIAQUINE DIHYDROCHLORIDE: CYP3A4 (DTC)
(-)-ASARININ: CYP3A4 (DTC)
DERRUSNIN: CYP3A4 (DTC)
(+)-HYDRASTINE: CYP3A4 (DTC)
2,4,6-TRICHLOROPHENOL: CYP3A4 (DTC)
CLENBUTEROL HYDROCHLORIDE: CYP3A4 (DTC); ADRB2 (DTC); SLC5A7 (DTC)
PTAEROXYLIN: CYP3A4 (DTC); ALOX15 (DTC)
BETA-TOXICAROL: CYP3A4 (DTC); ATAD5 (DTC)
LY320135: CYP3A4 (DTC); CNR1 (inhibitor; GuideToPharmacology)
(-)-ROLIPRAM: CYP3A4 (DTC); CREBBP (DTC); CYP1A2 (DTC)
GNF-PF-265: CYP3A4 (DTC); CYP1A2 (DTC)
TRIOXSALEN: CYP3A4 (DTC); CYP1A2 (DTC)
NSC-154983: CYP3A4 (DTC); CYP1A2 (DTC)
NSC-126757: CYP3A4 (DTC); CYP1A2 (DTC)
D-64131: CYP3A4 (DTC); CYP1A2 (DTC); TSHR (DTC)
AMITRIPTYLINOXIDE: CYP3A4 (DTC); CYP2C19 (DTC)
GLABRANIN: CYP3A4 (DTC); CYP2C19 (DTC); CYP2C9 (DTC)
5,7,2'-TRIHYDROXYFLAVONE: CYP3A4 (DTC); CYP2C19 (DTC); CYP2C9 (DTC)
2',4'-DIHYDROXY FLAVONE: CYP3A4 (DTC); CYP2C9 (DTC)
7,3'-DIHYDROXYFLAVONE: CYP3A4 (DTC); CYP2C9 (DTC)
